Organism: Homo sapiens
Source: Human Phenotype Ontology gene annotations

Genes with this phenotype in their diseases (6):
- ARID1B (AT-rich interaction domain 1B): Coffin-Siris syndrome 1 (OMIM:135900)
- CISD2 (CDGSH iron sulfur domain 2): Wolfram syndrome (ORPHA:3463, occasional)
- PLA2G4A (phospholipase A2 group IVA): cytosolic phospholipase-A2 alpha deficiency associated bleeding disorder (OMIM:618372)
- RAB32 (RAB32, member RAS oncogene family): Parkinson disease 26, autosomal dominant, susceptibility to (OMIM:620923, 1/1)
- STAT3 (signal transducer and activator of transcription 3): hyper-IgE recurrent infection syndrome 1, autosomal dominant (OMIM:147060, 4/23)
- WFS1 (wolframin ER transmembrane glycoprotein): Wolfram syndrome (ORPHA:3463, occasional)

Phenotype: Gastric ulcer
An ulcer, that is, an erosion of an area of the gastric mucous membrane.
Identifier: HP:0002592
Synonyms: Stomach ulcer
Parent terms: is a Abnormal gastric mucosa morphology; is a Peptic ulcer
